Organism: Homo sapiens
Source: Enrichr library GO Biological Process 2026
Set type: genes annotated to a Gene Ontology biological process
Resource: http://www.geneontology.org/

Genes (258):
MAK RPS6KA4 MAPK9 MERTK LIMK2 TEC CDK11A ROS1 MAP3K21 PLK3 WNK1 PRKCA TP53RK BRAF MKNK1 NEK11 STK3 IRAK3 CDK11B CSNK1A1 MEX3B DYRK1A PAK2 MAP3K12 EPHA7
MAP3K11 CCL2 PRKACA STK26 MINK1 LIMD1 COQ8A NUAK1 PKN1 FAM20C CAMK2D NTRK1 CDK2 PHKG2 MAP3K6 GNPTAB MAPK1 PRKCZ DGKZ ERBB2 PPP3CB STK4 DGKB MORC3 MAPK8
TSSK6 NUAK2 CLK2 DGKH EIF2AK4 MAST3 LATS2 TRIB2 STK10 TYK2 MAPK10 ULK1 PGK2 BRSK2 CDKL1 NEK1 KALRN CDC42BPG TESK2 ILF3 RPS6KA5 CDK16 PPP4R1 WNK4 TBCK
TNK1 CCL11 DGKQ SRPK2 DAPK2 MAST1 PIK3CD CSNK1E SGK2 ROCK2 LRRK2 STK24 DAPK3 AKT1 PRKCI HCST STRADB CDC42BPB CALCA HK1 SIK2 NEK7 CHEK2 RARA RPS6KA1
JAK1 DAPK1 CAMK4 MAPK4 VRK1 PIK3R4 PTK6 PXK STK38 MAPK6 PRRT1 DYRK1B COQ8B CREB1 CSNK1G2 RYK STRADA MTOR GNPTG CCNE1 SIK3 CAMK2B PLK1 LATS1 ACVR1C
ALK MARK2 MAP3K8 CTBP1 FER PDPK1 DYRK2 DCLK1 MAML1 MAST2 ZAP70 MAP3K1 COPS8 STK38L STK25 SNRK VRK2 STK39 WNK3 MAP4K2 TLK2 POMK PASK STK17A CAMKK2
MAP4K1 SRPK1 GMFG OXSR1 YWHAZ PLK2 SIK1 NEK6 MKNK2 ADM2 MARK3 CLK3 WNK2 AURKC PRKCB CDC25B AURKA TNNI3K RAF1 PRKCH TOLLIP MAP4K3 LTK DYRK3 IGFBP3
FGR NADK TNK2 HCK EPHB2 PIM2 FGFR1 HIPK1 LYN BIRC6 MAP3K20 BMX SYK PKN2 DGKA TNIK GLYCTK CSNK1D DGKD IKBKB PRKD3 STK17B NEK10 MYLK ERN2
MAP4K4 HIPK3 LIPE SHPK PRKAG1 BCR PRKD2 RNASEL GMFB DGKE TKFC CSK ERN1 PRKCD PKN3 CILK1 NEK3 NEK4 MARK1 GAS6 TXK LMTK2 ERG TLK1 FGGY
CDK9 CSNK2A3 IRAK2 LIMK1 TBK1 IP6K3 DGKI AAK1 CDC42BPA HASPIN MARK4 RUNX3 BRSK1 TAOK3 CDK17 PANK3 CHEK1 PRKDC FASTK PRKACB MAP3K9 PDGFB MATK PICK1 STK11
PINK1 HIPK2 MAPK3 DMPK DGKG GSK3B NLK COPS2

Gene set: Phosphorylation (GO:0016310)
